Organism: Homo sapiens
Source: Harmonizome dataset GO Biological Process Annotations 2023
Set type: biological process
Association: gene-biological process associations from curated gene annotations
Measurement: association by literature curation

Genes (17):
ABCD1, COA8, EMILIN1, PPARA, CEACAM1, ASXL3, ABCB7, PARK7, GSTP1, HSP90B2P, ABCD2, PAGE4, SLC18A2, IL6, GPER1, INS, CIITA

Set: negative regulation of biosynthetic process
Any process that stops, prevents, or reduces the rate of the chemical reactions and pathways resulting in the formation of substances. (Gene Ontology, GO_0009890)
Link: http://amigo.geneontology.org/amigo/term/GO_0009890
